host-mediated suppression of viral genome replication
Gallus gallus, Gene Ontology annotations

A process in which a host organism interferes with, inhibits or disrupts viral genome replication.

Identifier: GO:0044828
Synonyms: negative regulation by host of viral genome replication
Parent terms: is a host-mediated perturbation of viral process
Regulates: negatively regulates viral genome replication
Aspect: biological process
Evidence codes: IEA electronic annotation

Genes annotated directly: involved in, IEA (6):
SMC6 ZC3H12A TF CCNK PARK2 ZBED1
